Phenotype: endoderm development
Species: Danio rerio
Database: ZFIN single-gene phenotypes, by affected structure or process
Description: The process whose specific outcome is the progression of the endoderm over time, from its formation to the mature structure. The endoderm is the innermost germ layer that develops into the gastrointestinal tract, the lungs and associated tissues.
Identifier: GO:0007492
Parent terms: is a tissue development; is a animal gross anatomical part developmental process
Child terms with annotated genes: endoderm formation (10); mesendoderm development (12)
Aspect: biological process

Genes whose perturbation gives this phenotype (17):
- hnf1ba (HNF1 homeobox Ba): (disrupted) hnf1ba<hi2169Tg/hi2169Tg> ZDB-PUB-080722-19
- tbx1 (T-box transcription factor 1): (disrupted) tbx1<tm208/tm208> ZDB-PUB-050810-2
- apc (APC regulator of WNT signaling pathway): (disrupted) apc<hu745/+> ZDB-PUB-080701-3; (disrupted) apc<hu745/hu745> ZDB-PUB-080701-3
- dcaf1 (ddb1 and cul4 associated factor 1): (disrupted) WT + MO1-dcaf1 ZDB-PUB-190712-9
- dusp4 (dual specificity phosphatase 4): (disrupted) WT + MO1-dusp4 ZDB-PUB-080826-43
- fscn1a (fascin actin-bundling protein 1a): (decreased occurrence) TU + MO1-fscn1a ZDB-PUB-160823-6; (decreased occurrence) fscn1a<ioz100/ioz100> ZDB-PUB-160823-6
- osr1 (odd-skipped related transcription factor 1): (disrupted) AB/TU + MO2-osr1 ZDB-PUB-080915-23
- lsr (lipolysis stimulated lipoprotein receptor): (process quality) s854Tg/s854Tg + MO1-lsr ZDB-PUB-080801-21; (process quality) AB + MO2-lsr ZDB-PUB-080801-21
- pknox1.2 (pbx/knotted 1 homeobox 1.2): (process quality) ia1Tg + MO1-pknox1.2 ZDB-PUB-100504-7; (process quality) WT + MO1-pknox1.2 ZDB-PUB-100504-7
- sox32 (SRY-box transcription factor 32): (disrupted) AB/TU + MO2-sox32 ZDB-PUB-080915-23; (arrested) s870Tg + CRISPR10-sox32 + CRISPR11-sox32 + CRISPR12-sox32 + CRISPR13-sox32 ZDB-PUB-180706-3
- mixl1 (Mix paired-like homeobox): (disrupted) mixl1<m425/+> ZDB-PUB-080915-23; (disrupted) mixl1<m425/m425> ZDB-PUB-080915-23
- mych (myelocytomatosis oncogene homolog): (disrupted) AB + MO1-mych ZDB-PUB-080501-11
- med12 (mediator complex subunit 12): (disrupted) med12<s432/s432> ZDB-PUB-080414-12
- ildr2b (immunoglobulin like domain containing receptor 2b): (process quality) AB + MO2-ildr2 ZDB-PUB-080801-21; (process quality) s854Tg/s854Tg + MO1-ildr2 ZDB-PUB-080801-21
- pou5f3 (POU domain, class 5, transcription factor 3): (disrupted) pou5f3<hi349Tg/hi349Tg> ZDB-PUB-060616-57
- pbx4 (pre-B-cell leukemia transcription factor 4): (disrupted) pbx4<b557/b557> ZDB-PUB-070212-42
- rbm19 (RNA binding motif protein 19): (discontinuous) rbm19<fw07g/fw07g> (TL) ZDB-PUB-030728-19

Further genes annotated to more specific terms (16):
- med15 (mediator complex subunit 15)
- dyrk1b (dual specificity tyrosine phosphorylation regulated kinase 1B)
- mapkap1 (MAPK associated protein 1)
- def6a (DEF6 guanine nucleotide exchange factor a)
- gdf3 (growth differentiation factor 3)
- pitx2 (paired-like homeodomain 2)
- eomesa (eomesodermin homolog a)
- tdgf1 (teratocarcinoma-derived growth factor 1)
- myo1b (myosin IB)
- ezrb (ezrin b)
- cdh1 (cadherin 1, type 1, E-cadherin (epithelial))
- smad1 (SMAD family member 1)
- apela (apelin receptor early endogenous ligand)
- ppp1r12a (protein phosphatase 1, regulatory subunit 12A)
- her5 (hairy-related 5)
- mxtx2 (mix-type homeobox gene 2)
